# DNA-templated transcription, termination (GO:0006353)

Organism: Drosophila melanogaster
Source: FlyEnrichr library GO Biological Process 2018
Set type: genes annotated to a Gene Ontology biological process

Genes (9):
Pcf11, lds, Polr1H, Cpsf73, mTTF, MED18, mTerf5, Ssu72, Polr3K
